HMG-CoA synthase 2 deficiency
Homo sapiens, Alliance of Genome Resources disease annotations

An amino acid metabolic disorder that is characterized clinically by episodes of decompensation (often associated with gastroenteritis or fasting) that present with vomiting, lethargy, hepatomegaly, non ketotic hypoglycemia and, in rare cases, coma and that has material basis in mutation in the HMGCS2 gene on chromosome 1p12.

Identifier: DOID:0081168
Synonyms: 3-Hydroxy-3-Methylglutaryl-CoA Synthase 2 Deficiency; 3-HYDROXY-3-METHYLGLUTARYL-COA SYNTHASE DEFICIENCY; HMGCS2D; HMGCS2 Deficiency; MITOCHONDRIAL 3-HYDROXY-3-METHYLGLUTARYL-COA SYNTHASE DEFICIENCY; Mitochondrial HMG-CoA Synthase Deficiency
Parent terms: is a autosomal recessive disease; is a mitochondrial metabolism disease; is a amino acid metabolic disorder; is a hypoglycemia
Evidence codes: IAGP association of genotype and phenotype; IEA electronic annotation

Associated genes (1):
- HMGCS2 (3-hydroxy-3-methylglutaryl-CoA synthase 2): implicated, IAGP | implicated via orthology, IEA based on Hmgcs2 (Mmu)
